Transcription factor: TSHZ1 (teashirt zinc finger homeobox 1)
Species: Homo sapiens
Database: ChEA3 tissue library, retina
Content: genes co-expressed with the factor in samples of this tissue

Co-expressed genes (300):
PLEKHB1, RAI2, CLSTN1, RCAN2, USP2, SCAMP5, WDTC1, TOB2, MAPK4, SLC25A4, SYNGR1, GAREM1, GNAZ, NXPH3, AMIGO1, NDNF, PACSIN1, USP11, OSBP2, ATP6V0A1, ARL3, PER1, VAT1L, TOB1, PEBP4,
ESPN, TOM1L2, CDIP1, SNRPN, PPP1R3F, RTN4RL1, CYGB, TMEM132C, WNK2, ENO2, SLC38A3, CIPC, BHLHE41, ATP1A3, CAMK1D, CDS1, COX7A1, STK35, HCN1, GPR137B, DSCAML1, MXRA7, SNCB, MEF2D, BCL2L13,
SPRYD3, PPM1H, PNMA8B, OPN1LW, GABARAPL1, RTBDN, NSF, SYNDIG1L, PDE6G, NEBL, PKP1, RETREG3, CBX7, GABARAPL2, HLF, RASGRF1, NTRK2, B4GAT1, SHROOM2, SLC32A1, TAFA3, AP3S2, GABRR1, CDC42EP4, MAP4K1,
PTPRN, AGT, TSPAN7, STAC2, LIN7A, OR13J1, SLC46A3, NR1D1, GRINA, GPX3, NAPA, POU6F1, DOC2B, UBE2QL1, IDH3A, CPNE6, PCBP3, GTPBP1, SNAP25, MT3, LRTM1, NRTN, TRAC, ARR3, SUSD6,
HPCAL4, SEPTIN4, GLB1L2, FAM107A, RDH8, TMCC2, MEGF9, ZER1, ADIPOR1, TPRG1L, GLS2, SH3GL2, IQGAP2, FAIM2, NAPB, RNF157, VOPP1, RGS9BP, GNG7, ZSCAN18, ENPP5, ROGDI, SLC60A1, GPR158, ANKRD33,
IQSEC1, MAP1LC3A, ADD1, SAMD8, TMEM221, AFF1, ALDOC, DYNC1I1, ASPHD2, REEP6, HK1, LIN7B, NDRG2, SLC24A2, GNB5, KAT5, ATXN1, SYNJ1, ESRRB, MYL4, SMAP2, RP1L1, SLC17A7, CPEB4, NEURL1,
PITPNM2, RP5-1187M17.10, EFR3A, COBLL1, SLC24A1, KDF1, KCNB1, TCEAL6, DBP, CLCNKA, AGPAT3, ATP6V1E1, ALPL, ZFR2, PCSK2, MEF2C, RAB3A, CNGB1, ADRB1, DYM, FEV, KLHL11, XYLT1, SELENOK, MARCHF9,
GOLGA1, LGALSL, CNN2P8, PDZD2, TECPR2, GRK1, DNAJC6, DRD4, C1QL2, CBX4, CX3CL1, SLC12A5, MAK, BICDL1, CLCN4, ABCG4, OPN1MW3, STXBP1, TTC3P1, GNAT1, ABHD8, ST3GAL5, SGIP1, SLC22A17, DTNBP1,
ASB8, KCND3, MADD, GUCA1C, GPI, LRIT2, HIPK1, MOAP1, MAP7D2, VDAC1, C2CD2, BBS4, GRIK1, SMIM45, SIK2, WIF1, RHCG, PHYH, ATP8A2, ZNF467, PINK1, JPH3, SLC6A6, CDS2, FYCO1,
COG7, GNAO1, TRAJ49, LRIT1, WBP2, RTL8B, TCEAL2, TMEM176B, SPOCK2, FXR2, CHCHD10, SPPL2C, PRIMA1, TSR2, DHPS, HTRA1, SLC6A1, PCP4, LMOD1, CABP4, YPEL3, DRD1, ZNF385A, BSCL2, RDH12,
ZNF41, MCF2, CYB5D1, RAB18, COXFA4L2, VAMP2, SNAP91, SPHKAP, GUCA1A, OXR1, MTUS1, TMEM59L, CASZ1, RP11-169I9.2, GRTP1, NDFIP1, AANAT, HS6ST1, SMIM10L2A, EIF4E1B, SLC23A2, OPN1SW, SLC8A3, VPS37A, ACHE,
CPLX3, AKAP11, TRNP1, ABCG1, CRY2, TMEM108, GBA2, GSC2, GUCY2D, TULP1, BEX2, SNPH, PLCD4, GOLGA2P1, NECAP1, KRI1, GABRG3, TLCD3B, MAN2A2, PPP2R5B, LAMP5, GET1, BBOF1, SPEF1, CYTH1
